Phenotype: vacuolar morphology: abnormal (catechol)
Species: Saccharomyces cerevisiae S288C
Database: Saccharomyces Genome Database phenotype annotations
Parent terms: is a vacuolar morphology: abnormal

Genes whose perturbation gives this phenotype (1):
- ERG6 (sterol 24-C-methyltransferase): null, classical genetics, large increase in the percentage of cells with abnormal vacuoles in the null mutant treated with cat PMID:38450166
